GO term: tRNA surveillance
Species: Candida albicans SC5314
Database: Gene Ontology annotations
Description: The set of processes involved in identifying and degrading defective or aberrant tRNAs.
Identifier: GO:0106354
Parent terms: is a tRNA decay; is a RNA surveillance
Child terms with annotated genes: TRAMP-dependent tRNA surveillance pathway (7)
Aspect: biological process
Evidence codes: IEA electronic annotation

Genes annotated directly (1):
- RAT1 (ssRNA exonuclease): acts upstream of or within, IEA

Further genes annotated to more specific terms (7):
- RRP6 (exosome nuclease subunit)
- CAALFM_C403740WA (exosome non-catalytic core subunit)
- CAALFM_C101160CA (exosome non-catalytic core subunit)
- CAALFM_C209160WA (exosome non-catalytic core subunit)
- RRP42 (exosome non-catalytic core subunit)
- CAALFM_C106540CA (exosome non-catalytic core subunit)
- CAALFM_C109790CA (TRAMP complex RNA-binding subunit)
